amnioserosa formation (GO:0007378)
Drosophila melanogaster, FlyEnrichr library GO Biological Process GeneRIF Predicted zscore

Set type: genes predicted for the term from their co-expression with genes already linked to it

Genes (25):
egg, CtBP, pnut, msl-2, wls, gammaTub23C, Acn, Ada3, cos, Lac, Chro, Cbp80, tgo, Ephrin, Utx, sxc, smo, pod1, Parp1, HDAC1, exd, disp, Eph, hpo, pea
